Organism: Homo sapiens
Source: Harmonizome dataset COSMIC Cell Line Gene CNV Profiles
Set type: cell line
Association: gene-cell line associations by copy number variation of gene across cell lines
Measurement: copy number variation by microarray

High copy number (1):
- TSPAN8 (tetraspanin 8)

Low copy number (2):
- MSH2 (mutS homolog 2)
- IL1RAPL2 (interleukin 1 receptor accessory protein like 2)

Gene list: LOVO
A immortal human colon-derived cell line cell that has the characteristics: CEA-producing colon adenocarcinoma. Back up culture of ECA2739. Cell growth is slow. (Cell Line Ontology, CLO_0050632)
